microRNA set: GO0040018 positive regulation of multicellular organism growth
Species: Homo sapiens
Database: miEAA, miRWalk GO mature

microRNAs (71):
hsa-miR-195-5p hsa-miR-27a-3p hsa-miR-324-3p hsa-miR-204-5p hsa-miR-200b-3p hsa-miR-221-3p hsa-miR-18a-3p hsa-miR-25-3p hsa-miR-335-5p hsa-miR-192-5p hsa-miR-211-5p hsa-miR-34a-5p hsa-miR-375-3p hsa-miR-130b-3p hsa-miR-630 hsa-miR-26b-5p hsa-miR-15b-5p hsa-miR-128-3p hsa-miR-148a-3p hsa-miR-30c-5p hsa-miR-34b-3p hsa-miR-15a-5p hsa-miR-196b-5p hsa-miR-182-5p hsa-miR-23b-3p
hsa-miR-16-5p hsa-miR-181b-5p hsa-miR-215-5p hsa-miR-203a-3p hsa-miR-484 hsa-miR-143-3p hsa-miR-200c-3p hsa-miR-451a hsa-miR-153-3p hsa-miR-93-3p hsa-miR-320a-3p hsa-miR-181c-5p hsa-miR-1301-3p hsa-miR-296-5p hsa-miR-429 hsa-miR-34b-5p hsa-miR-29a-3p hsa-miR-24-2-5p hsa-miR-96-5p hsa-miR-17-5p hsa-miR-155-5p hsa-miR-34c-5p hsa-miR-505-3p hsa-miR-29c-3p hsa-miR-103a-3p
hsa-miR-122-5p hsa-miR-181a-5p hsa-miR-7-5p hsa-miR-21-5p hsa-miR-1-3p hsa-miR-30b-5p hsa-miR-130a-3p hsa-miR-125b-5p hsa-miR-29b-3p hsa-miR-1229-3p hsa-miR-20a-5p hsa-miR-181d-5p hsa-miR-124-3p hsa-let-7a-5p hsa-miR-148b-3p hsa-miR-365a-3p hsa-miR-136-5p hsa-miR-22-3p hsa-miR-101-3p hsa-miR-222-3p hsa-miR-449a
